Vibrio sp. N418: curated Gene Ontology annotations
Source: UniProt-GOA
Evidence codes: IDA direct assay; IPI physical interaction

membrane (cellular component, GO:0016020)
- VIBRN418_06191 (Sugar transporter SemiSWEET): located in, IDA PMID:25186729

identical protein binding (molecular function, GO:0042802)
- VIBRN418_06191: enables, IPI with UniProtKB:F9RBV9 PMID:25186729
